Organism: Homo sapiens
Source: miEAA, miRPathDB GO Molecular function mature

microRNAs (1):
- hsa-miR-21-5p

microRNA set: sodium ion transmembrane transporter activity
